Organism: Xenopus laevis
Source: Alliance of Genome Resources disease annotations
Evidence codes: IEA electronic annotation

Associated genes (2):
- lama5.L (laminin subunit alpha 5 L homeolog): implicated via orthology, IEA based on LAMA5 (Hsa)
- lama5.S (laminin subunit alpha 5 S homeolog): implicated via orthology, IEA based on LAMA5 (Hsa)

Disease: nephrotic syndrome type 26
A familial nephrotic syndrome characterized by onset of proteinuria in the first months or years of life that has material basis in homozygous or compound heterozygous mutation in the LAMA5 gene on chromosome 20q13.
Identifier: DOID:0061193
Synonyms: NEPHROTIC SYNDROME, IIA 26; NPHS26
Parent terms: is a autosomal recessive disease; is a familial nephrotic syndrome
